sulfite transmembrane transport
Aspergillus nidulans FGSC A4, Gene Ontology annotations

The directed movement of sulfite into, out of or within a cell, or between cells, by means of some agent such as a transporter or pore.

Identifier: GO:0000316
Synonyms: sulphite transport
Parent terms: is a inorganic anion transport; is a transmembrane transport; is a sulfur compound transport
Aspect: biological process
Evidence codes: IBA biological aspect of ancestor

Genes annotated directly (2):
- ANIA_09133 (TDT family transporter): involved in, IBA
- ANIA_11016 (putative malic acid transport protein): involved in, IBA
